# proline-rich region binding

Organism: Homo sapiens
Source: Gene Ontology annotations
Aspect: molecular function
Evidence codes: IBA biological aspect of ancestor; IDA direct assay; IEA electronic annotation; IMP mutant phenotype; IPI physical interaction; ISS sequence or structural similarity

Binding to a proline-rich region, i.e. a region that contains a high proportion of proline residues, in a protein.

Genes annotated directly (14):
- ABL1 (ABL proto-oncogene 1, non-receptor tyrosine kinase): enables, IDA PMID:15657060
- APBB1 (amyloid beta precursor protein binding family B member 1): enables, IPI with ENAH PMID:17686488
- BAIAP2 (BAR/IMD domain containing adaptor protein 2): enables, IDA PMID:19366662; IEA
- BAIAP2L1 (BAR/IMD domain containing adaptor protein 2 like 1): enables, IDA PMID:21098279; IEA
- CCND1 (cyclin D1): enables, IDA PMID:19124461
- CYLD (CYLD lysine 63 deubiquitinase): enables, IPI with IKBKG PMID:15341735
- GAREM1 (GRB2 associated regulator of MAPK1 subtype 1): enables, IDA PMID:19509291; IBA
- GHR (growth hormone receptor): enables, ISS PMID:2825030
- GIGYF2 (GRB10 interacting GYF protein 2): enables, IDA PMID:20696395
- ITSN1 (intersectin 1): enables, IPI with SGIP1 PMID:20946875
- NEDD4 (NEDD4 E3 ubiquitin protein ligase): enables, IPI with DAZAP2 PMID:11342538; IMP PMID:15126635; IEA
- PFN1 (profilin 1): enables, IPI with VASP PMID:17914456
- SH3D19 (SH3 domain containing 19): enables, IPI with ADAM12 PMID:15280379
- WBP4 (WW domain binding protein 4): enables, IPI with WBP11 PMID:19592703

Genes annotated directly: enables, IEA (4):
- CTTN (cortactin)
- CSK (C-terminal Src kinase)
- RABAC1 (Rab acceptor 1)
- YAP1 (Yes1 associated transcriptional regulator)

Identifier: GO:0070064
Parent terms: is a protein binding
